Organism: Danio rerio
Source: ZFIN single-gene phenotypes, by affected structure or process
Aspect: biological process

Genes whose perturbation gives this phenotype (2):
- lama2 (laminin subunit alpha 2): (disrupted) lama2<teg15a/teg15a> ZDB-PUB-210928-11
- mapk8ip3 (mitogen-activated protein kinase 8 interacting protein 3): (decreased process quality) mapk8ip3<nl7/nl7>; nl1Tg ZDB-PUB-130402-5

Phenotype: lysosome localization
Any process in which a lysosome is transported to, and/or maintained in, a specific location.
Identifier: GO:0032418
Synonyms: lysosome localisation
Parent terms: is a vacuolar localization
